# skin fibrosis

Organism: Mus musculus (genes given as human orthologs)
Source: Harmonizome dataset MPO Gene-Phenotype Associations
Set type: phenotype
Association: gene-phenotype associations from phenotyping studies of knockout mice
Measurement: association by various assays depending on phenotype

invasion of fibrous connective tissue into the skin, often resulting from inflammation or injury (Mammalian Phenotype Ontology, MP_0009932)

Genes (7):
- CD19 (CD19 molecule)
- FBN1 (fibrillin 1)
- IRF2 (interferon regulatory factor 2)
- MMP14 (matrix metallopeptidase 14)
- PBK (PDZ binding kinase)
- RELA (RELA proto-oncogene, NF-kB subunit)
- SYT7 (synaptotagmin 7)

Link: http://www.informatics.jax.org/searches/Phat.cgi?id=MP:0009932
